# facial nerve development (GO:0021561)

Organism: Danio rerio
Source: FishEnrichr library GO Biological Process GeneRIF Predicted zscore
Set type: genes predicted for the term from their co-expression with genes already linked to it

Genes (86):
panx1a csad prpf8 cemip2 dag1 gpc4 cdh1 gspt1l col18a1a dld gli2a cad net1 notch3 akt2 nucleolin cers2b ephb4a ajuba lama1 igf2bp1 sec31a sall4 elavl1a ctcf
tjp3 met lamb1a krt8 pard6gb aspm alcamb ctnnb2 kdm6ba smarcc1a hmcn2 smo sulf1 anln foxa3 cxadr vclb greb1 akap12b chd8 yap1 arf1 gata6 racgap1 uhrf1
mttp cd2ap ctnna1 dlc chd7 heatr1 vangl2 rarab esco2 inppl1a myh9a tp53bp2a adar ror2 gli2b smarca4a hcfc1a ism1 nolc1 fzd7a dvl2 ncaph mthfd1b gli1 ippk
fbn3 rock2a amotl2a fgfr1a wnt5b frem1b slc16a1b rad21a ephb4b wee1 tnpo2a
